Organism: Bos taurus
Source: Gene Ontology annotations
Aspect: biological process
Evidence codes: IBA biological aspect of ancestor; IEA electronic annotation

Genes annotated directly (3):
- ARG1 (arginase 1): involved in, IEA; IBA
- ARG2 (arginase 2): involved in, IEA; IBA
- DDAH1 (dimethylarginine dimethylaminohydrolase 1): involved in, IBA

Further genes annotated to more specific terms (7):
ASL, ASS1, NAGS, NOS2, NOS3, OAT, OTC

GO term: arginine metabolic process
The chemical reactions and pathways involving arginine, 2-amino-5-(carbamimidamido)pentanoic acid.
Identifier: GO:0006525
Synonyms: arginine metabolism
Parent terms: is a amino acid metabolic process; is a carboxylic acid metabolic process
Child terms with annotated genes: L-arginine biosynthetic process (4); L-arginine catabolic process (4)
